glioblastoma invasiona and transition EMT
Homo sapiens, Enrichr library Enrichr Users Contributed Lists 2020

Set type: gene lists contributed by users
Resource: https://maayanlab.cloud/Enrichr

Genes (23):
- CTSK (cathepsin K)
- CTSL (cathepsin L)
- ITGB5 (integrin subunit beta 5)
- ITGAV (integrin subunit alpha V)
- MMP7 (matrix metallopeptidase 7)
- ITGB1 (integrin subunit beta 1)
- TIMP3 (TIMP metallopeptidase inhibitor 3)
- CTSD (cathepsin D)
- CTSH (cathepsin H)
- VIM (vimentin)
- CTSB (cathepsin B)
- MMP9 (matrix metallopeptidase 9)
- MMP1 (matrix metallopeptidase 1)
- CD44 (CD44 molecule (IN blood group))
- MMP10 (matrix metallopeptidase 10)
- TIMP1 (TIMP metallopeptidase inhibitor 1)
- ITGA5 (integrin subunit alpha 5)
- CTSV (cathepsin V)
- MMP2 (matrix metallopeptidase 2)
- ITGA3 (integrin subunit alpha 3)
- ITGB3 (integrin subunit beta 3)
- CTSS (cathepsin S)
- MMP3 (matrix metallopeptidase 3)
